Set: Ventricular Dysfunction
Species: Homo sapiens
Database: Harmonizome dataset HuGE Navigator Gene-Phenotype Associations
Set type: phenotype
Association: gene-phenotype associations by automated GWAS curation
Measurement: genetic association by text-mining

Genes (9):
NPPC, NPR1, NPR3, NPPA, TMPRSS4, NPR2, NR3C1, CORIN, NPPB
